Organism: Homo sapiens
Source: ChEA3 tissue library, pancreas
Content: genes co-expressed with the factor in samples of this tissue

Co-expressed genes (300):
EP300, NPM1P30, USF3, COX6CP13, ETV6, ATXN7, RFX7, HIVEP1, KMT2C, MTCYBP3, GATAD2B, RP11-382B18.5, MFSD1P1, RP11-328C8.2, NUTM2HP, RP11-392A14.9, OLA1P1, ASB15, BRD7P4, AC004893.10, RP11-82O19.2, RP11-334A14.2, PRDM2, RP11-927P21.12, NIFKP8,
KCNJ9, MTND2P2, TET2, REV3L, RPL12P20, AC008074.1, HMGN1P2, IDI2, RP11-537I16.2, RP11-834C11.7, RP11-382A20.1, KCTD9P5, TPM3P1, RLIMP1, TAC4, MASP2, MTCO3P17, MTND5P26, SPEN, IKZF4, SPRED3, ZC3H6, TRIM33, MTCO2P11, RP11-332O19.2,
DNAJC19P5, MTND5P2, KMT2A, RP11-668G10.2, RP11-1113C11.2, AAK1, RP11-571F15.2, MTATP6P17, RP11-382D8.3, ASH1L, RP11-274B21.1, DNAJC19P1, PDZK1P1, ZNF746, RP11-548H18.2, AC131056.6, RBBP6, OR10D3, AP004289.2, MTND4LP16, JMJD1C, MTND4P10, WDR19, MTND1P11, SETD2,
RP11-182I10.1, OCLM, AP000860.2, CTD-2339M3.1, HELZ, VN1R17P, KB-1907C4.2, SOX5, SLC24A1, CLIP3, RSL24D1P8, RP11-359I18.1, CHD2, KANSL1, TAS2R15P, YLPM1, INO80D, DENND4A, RP11-17P16.2, LCOR, SH3BP5, RFKP1, RPL31P20, SMG1, CEP68,
TSTD2, RP5-859I17.3, NPIPB4, IQCN, FCF1P4, DAO, MTND4P14, BTBD18, SUMO2P8, RP3-425C14.6, MBD5, MORF4L1P1, MTND5P14, RP11-667K14.8, PSMD8P1, ZNF292, MTCO3P2, RICTOR, EMSY, RP11-359H3.4, UBQLN1P1, POU2F1, PSMD10P1, AC012513.4, SCAF4,
RPS29P24, TIGIT, AC069063.2, RP11-551G24.2, HIVEP2, NFAT5, RP11-573M3.3, DNAJC19P6, GPR135, NPIPB6, ZNF571, RUNX1T1, MTND6P32, MAPK6P3, FKBP1AP2, CTB-95B16.1, CNOT4, RNF32, TECTA, HNRNPA1P68, RP11-289A15.1, MARF1, UBE2Q2P8, MTCYBP32, ZNF442,
RP3-406A7.5, HNRNPA1P76, KLF7, AIG1P1, CIR1P2, PPP3R2, MTND4LP22, WAC, SUMO2P14, PCM1, RP11-697E2.6, PXK, HNRNPRP1, EBLN2, PBOV1, AP000687.1, PHC3, NPM1P43, RP5-1073F15.1, PDC, RP11-271K11.5, DNM1P24, RP11-88H1.1, RBM33, PABPC1P3,
RPL36AP33, NUP214, ABI2, NCOA1, MLLT10, EIF4A1P8, CABS1, UQCRFS1P3, RP11-809N8.6, RP11-927P21.6, KRTAP2-5P, RPL36AP48, ARID2, RP11-950K24.2, ZNF70P1, RIMKLBP1, HMGB3P7, EEF1B2P7, CARINH, ALMS1, VEZF1, MAMLD1, KMT2E, MTND5P15, RP11-34H11.6,
RP11-159H10.4, BACH2, ATXN2, PRR14L, RP11-775J23.2, MTND4LP3, MTRNR2L8, RPL7P39, RP11-393I2.2, RP1-102E24.6, RP5-926E3.1, RP11-427P5.3, BCOR, MTRNR2L13, LRCH3, GJB7, CTD-2562G15.2, ANKHD1, SLC10A5, LRRC37B, MTCO1P19, ATP5MFP6, MARK3P3, HCG19P, PCLO,
MTATP6P19, MTND6P18, VN1R82P, ZDHHC14, HNRNPA1P15, C1QTNF7, RP11-340C20.3, CTD-2062A1.2, UBE2V1P1, NCOA6, NEBL, HNRNPA1P29, RP11-383J24.2, YBX1P8, XRN1, KCNJ10, AC002984.2, MTCO2P17, ZC3H12B, RP11-511H9.3, ACR, C3orf49, DDX18P1, PIAS1, RP11-45J1.1,
GPATCH2L, RP1-298M8.1, ANKRD17, RP11-1072N2.4, CYB5D1, H2AZP4, RP3-395C13.1, TAS2R60, MTRNR2L1, RP11-713H12.2, AGO2, MAP1B, LATS1, PLGLB1, SETD5, RP11-30B1.1, RP1-37N7.6, SUPT20H, PTH2R, KCNAB1, HADHAP1, CTD-2325K12.1, RP11-434C1.5, TENM1, CTD-3233P19.7,
PPP2R2B, HYDIN2, CBLL1, ZNF655, MTRNR2L12, SEC61A2, RP11-509P12.1, RP11-814E24.1, RP11-403E24.1, SLC35F4, WDFY2, H1-7, NDUFA5P2, DDX18P5, XXBAC-B476C20.11, LRRC37A3, RP11-20I6.1, AGKP1, GS1-115G20.2, LSM3P4, UBN2, LHX4, RP1-232L22__A.1, RP11-852E15.1, RP13-1056D16.2

Transcription factor: PHF21A (PHD finger protein 21A)
